Organism: Homo sapiens
Source: Probes & Drugs

Targets (24):
- BLM (BLM RecQ like helicase): biochemical pActivity 4.4
- CHRM1 (cholinergic receptor muscarinic 1): biochemical pActivity 5.1
- CREBBP (CREB binding lysine acetyltransferase): biochemical pActivity 5.5; cellular pActivity 5.0
- CYP1A2 (cytochrome P450 family 1 subfamily A member 2): biochemical pActivity 6.6
- CYP2C19 (cytochrome P450 family 2 subfamily C member 19): biochemical pActivity 5.0
- CYP2C9 (cytochrome P450 family 2 subfamily C member 9): biochemical pActivity 4.5
- CYP3A4 (cytochrome P450 family 3 subfamily A member 4): biochemical pActivity 4.85
- FFP: biochemical pActivity 4.35
- GABRB3 (gamma-aminobutyric acid type A receptor subunit beta3): positive allosteric modulator, binding agent; biochemical pActivity 5.46; drug target
- HPGD (15-hydroxyprostaglandin dehydrogenase): biochemical pActivity 4.53
- HSD17B10 (hydroxysteroid 17-beta dehydrogenase 10): biochemical pActivity 4.9
- KDM4E (lysine demethylase 4E): biochemical pActivity 4.45
- KMT2A (lysine methyltransferase 2A): biochemical pActivity 4.6
- MAPK1 (mitogen-activated protein kinase 1): biochemical pActivity 4.75
- MAPT (microtubule associated protein tau): biochemical pActivity 4.7
- MEN1 (menin 1): biochemical pActivity 4.6
- NFO: biochemical pActivity 6.5
- PDE1A (phosphodiesterase 1A): biochemical pActivity 4.22
- PDE1B (phosphodiesterase 1B): biochemical pActivity 4.22
- PDE1C (phosphodiesterase 1C): biochemical pActivity 4.22
- PDE3A (phosphodiesterase 3A): biochemical pActivity 4.92
- PDE3B (phosphodiesterase 3B): biochemical pActivity 4.92
- PDE4D (phosphodiesterase 4D): biochemical pActivity 6.41
- PMP22 (peripheral myelin protein 22): biochemical pActivity 4.12

Compound: ETAZOLATE
